Anti-Neutrophil Cytoplasmic Antibody-Associated Vasculitis
Homo sapiens, Rat Genome Database disease ontology annotations

Group of systemic vasculitis with a strong association with ANCA. The disorders are characterized by necrotizing inflammation of small and medium size vessels, with little or no immune-complex deposits in vessel walls.

Identifier: DOID:9003819
Synonyms: ANCA-Associated Vasculitide; ANCA Associated Vasculitides; ANCA Associated Vasculitis; anti-neutrophil antibody associated vasculitis; Pauci-Immune Vasculitides; Pauci Immune Vasculitis
Parent terms: is a autoimmune disease; is a Systemic Vasculitis
Child terms with annotated genes: granulomatosis with polyangiitis (12); Churg-Strauss syndrome (6); Microscopic Polyangiitis (3)
Evidence codes: IAGP association of genotype and phenotype; IEP expression pattern; ISO sequence orthology

Genes annotated directly (15):
- LTF (lactotransferrin): IEP PMID:23201854
- PTPN22 (protein tyrosine phosphatase non-receptor type 22): susceptibility, IAGP PMID:22880107
- CD163 (CD163 molecule): exacerbates, IEP PMID:27094919
- MMP9 (matrix metallopeptidase 9): IEP PMID:17898039
- ITGAM (integrin subunit alpha M): IEP PMID:18846416
- FAS (Fas cell surface death receptor): IEP PMID:12148596
- TNFRSF1A (TNF receptor superfamily member 1A): severity, IEP PMID:19690440
- TNF (tumor necrosis factor): severity, IEP PMID:19690440
- CTLA4 (cytotoxic T-lymphocyte associated protein 4): susceptibility, IAGP PMID:19815671
- TLR2 (toll like receptor 2): ISO PMID:21190299
- TNFRSF1B (TNF receptor superfamily member 1B): severity, IEP PMID:19690440
- MPO (myeloperoxidase): disease progression, IEP PMID:23085883
- MMP2 (matrix metallopeptidase 2): IEP PMID:17898039
- F3 (coagulation factor III, tissue factor): IEP PMID:23873874
- CSF3 (colony stimulating factor 3): IEP PMID:23087180

Further genes annotated to more specific terms (19):
CD36, CD40LG, STAT3, FCGR3B, FCAR, IL5, CX3CL1, GFRA1, CCL26, KIR3DS1, CCR5, IL10, CCR3, VTN, GDNF, IGF1, CX3CR1, THBD, PRTN3
